mitotic G2 DNA damage checkpoint signaling
Xenopus tropicalis, Gene Ontology annotations

A mitotic cell cycle checkpoint that detects and negatively regulates progression through the G2/M transition of the cell cycle in response to DNA damage.

Identifier: GO:0007095
Synonyms: G2/M transition DNA damage checkpoint; mitotic cell cycle G2/M transition DNA damage checkpoint; mitotic G2 DNA damage checkpoint; signal transduction involved in G2 DNA damage checkpoint; signal transduction involved in G2/M transition DNA damage checkpoint; signal transduction involved in mitotic G2 DNA damage checkpoint
Parent terms: is a mitotic DNA damage checkpoint signaling; is a mitotic G2/M transition checkpoint
Aspect: biological process
Evidence codes: IBA biological aspect of ancestor; IEA electronic annotation; ISS sequence or structural similarity

Genes annotated directly (2):
- dtl (denticleless E3 ubiquitin protein ligase homolog): acts upstream of or within, ISS | involved in, IBA
- nbn (nibrin): acts upstream of or within, IEA | involved in, IBA

Genes annotated directly: acts upstream of or within, ISS (7):
abraxas1 babam1 uimc1 brcc3 plk1 donson babam2

Genes annotated directly: involved in, IBA (5):
clspn, topbp1, cdk1, brca1, mre11
